Organism: Homo sapiens
Source: ChEA3 tissue library, upper GI
Content: genes co-expressed with the factor in samples of this tissue

Co-expressed genes (300):
PCNX2, FGF8, NMD3, TNRC6B, AVL9, CDIN1, SRGAP1, SIX3, RP11-354K4.1, RP11-628J14.1, SPATA17, MYOG, RIT1, RP11-290O12.1, WDR43, ME2, RP5-928E24.4, PLD5, SYT14, MIA2, SDC3, GBP1P1, SLC60A2P1, ATAD3C, DCD,
BICC1, ADAM17, RP11-93O17.2, ZBTB20, RP11-617J18.1, SLC3A1, MSR1, SLX4IP, AC006509.7, RIC8B, OSBPL6, SHOX, GCNT4, TRABD2A, OR9Q1, ARHGEF26, PCDHB1, ZNHIT1, CPEB1, RP11-480O10.2, PCDHGA10, RP11-484L7.1, MIXL1, ZNF26, FADS3,
SCYL3, SCIN, ZNF280B, TPH1, PLEKHA3, SLC2A4, RP11-38O23.4, EEF1A1P31, GRIN2A, PPARA, RP11-694O4.1, ZNF268, USP8, PLCE1, GJD2, PLA2G4C, CTD-2299E8.1, NR6A1, USF1, LCMT2, NTNG1, WIPF3, MTATP8P1, RP11-229P13.2, GIGYF1,
ZNF70, UBXN6, GABBR2, GTF2IP13, SLC30A7, PRRG3, TTC39C, RPSAP48, GPM6A, CCNI2, SLC13A5, SPATA4, TRIM41, SEZ6, PPM1N, AC000367.1, ARID3A, PARD6B, CADPS, GS1-124K5.9, PTEN, TTC19, ELMO2P1, RP11-179A10.2, TMEM106B,
SPAG11A, BMPR1B, CLUHP10, SENP5, UBE2W, CARD8, APOOL, ZNF397, SRSF6, AC008810.1, AL135745.1, GOLGA6L16P, PRCP, CTC-340A15.1, RDH11, ADH6, PGBD4, RPS14P4, SINHCAFP3, TEX46, HEPACAM, AC018865.11, IREB2, MAFF, RIC3,
RNASEH2B, ZNF426, EYA1, DPP6, MMAB, FOXP1, TTC39B, CAMK2B, KRTAP10-2, RP5-994D16.11, FAM197Y8, COX7B, MIMS1, CTD-2062F14.2, CACNA1A, UGT2B11, ZNF688, NPM1P40, RP11-535I24.2, LINC02694, RP11-325O24.5, ZNF7, RPGRIP1, RP11-334E6.2, FAM107A,
TMTC3, RP1-172B20.6, OR2B3, RP11-393K19.1, MACC1, B3GAT2, RPL15P4, TIMM50, MIX23, PRRT2, IGKV2-19, OR52J2P, FGF12, SHH, RP11-24B13.2, CNKSR2, SLC24A2, RP13-643D4.1, ZNF100, GSTM3, AC016831.6, HMGN1P14, SULT1A1, TULP4, CTC-571O20.1,
CHMP3, UBE2D4, RPS6P12, MAEA, HS3ST1, SCN10A, SOCS2, AC073264.6, OR2R1P, AC007322.7, RBM22P2, OR10Q1, NABP1, CNNM2, TFDP2, OR2U1P, KCNJ3, RP11-5C23.4, RP1-32I10.11, RP11-154D6.2, RP11-113I24.1, BTN3A2, TMEM144, RPS24P1, SLITRK4,
RP11-642E20.3, BZW1, BTBD9, TRIM53CP, CDH6, FBXL18, PDK1, LMOD3, RPL7AP3, ATP5F1A, TRBV10-2, OR2L13, KLHL34, RP11-358L22.2, L2HGDH, MRPL40P1, RP1-137F1.3, AC109486.1, RP1-69E11.3, MTHFD2P1, PIAS2, BRI3P1, RP11-403E24.1, KRTAP10-1, BCDIN3D,
PLA2R1, DBN1, RAPGEF4, HTATSF1P1, RP11-536C10.14, SOX11, RP11-472E5.3, SPCS2P3, GDPGP1, REX1BD, ZNF83, ADD2, CRB1, MAGEB5, PDGFA, LYPD4, IRF2BPL, YIPF4, SPG7, AC009474.1, OR4D2, TSPY21P, CNOT7, NEUROD2, PCDHA5,
CHST12, APOBEC3D, CHST5, HNRNPA1P54, RAD54L2, CTD-2195M18.2, RP11-643G16.3, ANKRD1, RP11-483E23.2, USP28, AP000344.4, TRIM60P17, KANK1, EEF1GP6, LIPH, DCUN1D3, RAD52, RP11-476I15.5, RGS12, AC004386.4, UBTFL9, CA14, CNTLN, ANK3, GAPDHP57,
SRGAP2B, RP11-106D4.3, ZNF302, OR1F2P, ASB8, KIAA1210, CDC42SE1, CPB1, AC243790.1, AC019178.2, MTO1, GPR35, CD47, GPR85, RP11-451G4.2, MTND5P18, DPPA4, RBMY2WP, AC008914.1, NAALADL2, EML6, LRRC69, HSPA4, SENP2, TRIM43B

Transcription factor: KAT7 (lysine acetyltransferase 7)
